DGAT2 messenger RNA (DGAT2 mRNA)
Therapeutic Target Database, clinical trial target

Gene: DGAT2
Synonyms: Acyl-CoA retinol O-fatty-acyltransferase; ARAT; Retinol O-fatty-acyltransferase; Diglyceride acyltransferase 2
Class: mRNA target
EC number: EC 2.3.1.20
Function: Essential acyltransferase that catalyzes the terminal and only committed step in triacylglycerol synthesis by using diacylglycerol and fatty acyl CoA as substrates. Required for synthesis and storage of intracellular triglycerides. Probably plays a central role in cytosolic lipid accumulation. In liver, is primarily responsible for incorporating endogenously synthesized fatty acids into triglycerides (By similarity). Functions also as an acyl-CoA retinol acyltransferase (ARAT) (By similarity). Also able to use 1-monoalkylglycerol (1-MAkG) as an acyl acceptor for the synthesis of monoalkyl-monoacylglycerol (MAMAG).

Drugs by highest clinical status
Phase 1: ION 224
